Gene set: abnormality of somatosensory evoked potentials
Species: Homo sapiens
Database: Harmonizome dataset HPO Gene-Disease Associations
Description: An abnormality of somatosensory evoked potentials (SSEP), i.e., of the electrical signals of sensation going from the body to the brain in response to a defined stimulus. Recording electrodes are placed over the scalp, spine, and peripheral nerves proximal to the stimulation site. Clinical studies generally use electrical stimulation of peripheral nerves to elicit potentials. SSEP testing determines whether peripheral sensory nerves are able to transmit sensory information like pain, temperature, and touch to the brain. Abnormal SSEPs can result from dysfunction at the level of the peripheral nerve, plexus, spinal root, spinal cord, brain stem, thalamocortical projections, or primary somatosensory cortex. (Human Phenotype Ontology, HP_0007377)
Link: http://compbio.charite.de/hpoweb/showterm?id=HP:0007377
Set type: phenotype
Association: gene-phenotype associations by mapping disease genes to disease phenotypes
Measurement: association by data aggregation

Genes (1):
CYP27A1
